Organism: Homo sapiens
Source: Probes & Drugs

Targets (4):
- AMPC: biochemical pActivity 4.35
- FFP: biochemical pActivity 4.5
- ALDH1A1 (aldehyde dehydrogenase 1 family member A1): biochemical pActivity 4.4
- LAP (Laryngeal adductor paralysis): biochemical pActivity 4.86

Compound: WAY-386970
